Organism: Saccharomyces cerevisiae S288C
Source: Gene Ontology annotations
Aspect: biological process
Evidence codes: IBA biological aspect of ancestor; IEA electronic annotation; IGI genetic interaction; IMP mutant phenotype

Genes annotated directly (12):
- ECM27 (Ecm27p): involved in, IMP PMID:27242146; IBA
- TRK2 (Trk2p): involved in, IMP PMID:33640956
- PMC1 (calcium-transporting ATPase PMC1): involved in, IMP PMID:23569283; IMP PMID:7507493; IBA
- PGM2 (phosphoglucomutase PGM2): involved in, IMP PMID:10681519; IGI with PMC1 PMID:15252028; IMP PMID:15252028
- PMR1 (Ca(2+)/Mn(2+)-transporting P-type ATPase PMR1): involved in, IGI with GDT1 PMID:23569283; IMP PMID:23569283; IBA
- VMA2 (H(+)-transporting V1 sector ATPase subunit B): involved in, IMP PMID:10991947
- TRK1 (Trk1p): involved in, IMP PMID:33640956
- SPF1 (ion-transporting P-type ATPase SPF1): involved in, IMP PMID:12058017; IBA
- VCX1 (Vcx1p): involved in, IMP PMID:8628289; IBA
- CSG2 (mannosylinositol phosphorylceramide synthase regulatory subunit): involved in, IMP PMID:7854312; IEA
- CCC1 (Ccc1p): involved in, IMP PMID:7941738
- GDT1 (putative ribosome biosynthesis protein GDT1): involved in, IGI with PMR1 PMID:23569283; IMP PMID:23569283

Genes annotated directly: involved in, IBA (6):
ENA1, ENA2, ENA5, VNX1, YCX1, YPK9

Further genes annotated to more specific terms (5):
- VTI1 (v-SNARE protein VTI1)
- VAM3 (SNAP receptor VAM3)
- YNR021W (uncharacterized protein)
- VAM7 (Vam7p)
- NYV1 (Nyv1p)

GO term: intracellular calcium ion homeostasis
A homeostatic process involved in the maintenance of a steady state level of calcium ions within a cell.
Identifier: GO:0006874
Synonyms: cellular calcium ion homeostasis
Parent terms: is a intracellular monoatomic cation homeostasis; is a calcium ion homeostasis
Child terms with annotated genes: vacuolar calcium ion homeostasis (4); Golgi calcium ion homeostasis (1); endoplasmic reticulum calcium ion homeostasis (2)
